Compounds and their targets, Probes & Drugs
Organism: Homo sapiens

CVT-124: ADORA2A (biochemical pActivity 6.33; cellular pActivity 6.32); ADORA2B (biochemical pActivity 6.33; cellular pActivity 6.32); ADORA1 (biochemical pActivity 9.02; cellular pActivity 9.1)
PD180301: ADORA2A (biochemical pActivity 6.39; cellular pActivity 6.39); AMPC (biochemical pActivity 6.2); ADORA1 (biochemical pActivity 7.75; cellular pActivity 7.75)
PD091689: ADORA2A (biochemical pActivity 6.43); ADORA2B (cellular pActivity 7.93)
PD091695: ADORA2A (biochemical pActivity 6.47); ADORA1 (biochemical pActivity 7.41); ADORA2B (cellular pActivity 8.8)
PD091735: ADORA2A (biochemical pActivity 6.47; cellular pActivity 6.82); ADORA1 (biochemical pActivity 6.6; cellular pActivity 5.74); ADORA2B (cellular pActivity 8.64)
MRS1177: ADORA2A (biochemical pActivity 6.56); ADORA1 (biochemical pActivity 6.17); ADORA3 (antagonist; biochemical pActivity 8.5; cellular pActivity 8.52)
PD179449: ADORA2A (biochemical pActivity 6.6)
PD091691: ADORA2A (biochemical pActivity 6.7); ADORA1 (biochemical pActivity 5.84); ADORA2B (cellular pActivity 9.32)
(E,E)-8-(4-Phenylbutadien-1-yl)caffeine: ADORA2A (biochemical pActivity 6.82)
PSB-09120: ADORA2A (biochemical pActivity 6.91; cellular pActivity 7.64); ADORA2B (cellular pActivity 9.8)
PD091707: ADORA2A (biochemical pActivity 6.92; cellular pActivity 7.32); ADORA3 (cellular pActivity 6.36); ADORA2B (cellular pActivity 9.39)
WAY-299231: ADORA2A (biochemical pActivity 6.93); ADORA1 (biochemical pActivity 6.56)
PD178195: ADORA2A (biochemical pActivity 6.94)
MRS1186: ADORA2A (biochemical pActivity 6.97); ADORA3 (antagonist; biochemical pActivity 8.1; cellular pActivity 8.11); ADORA1 (biochemical pActivity 6.55)
PD178193: ADORA2A (biochemical pActivity 6.98)
PD183387: ADORA2A (biochemical pActivity 7.07); ADORA1 (biochemical pActivity 5.41)
ISOGUANOSINE: ADORA2A (biochemical pActivity 7.1); ADORA2B (biochemical pActivity 7.1); ADORA1 (biochemical pActivity 7.03)
PD180440: ADORA2A (biochemical pActivity 7.16); ADORA1 (biochemical pActivity 5.83)
PD178192: ADORA2A (biochemical pActivity 7.23)
AMP-579: ADORA2A (biochemical pActivity 7.25)
PD091705: ADORA2A (biochemical pActivity 7.38; cellular pActivity 5.43); ADORA2B (cellular pActivity 8.7)
PD241554: ADORA2A (biochemical pActivity 7.44; cellular pActivity 7.44)
CGS-21680: ADORA2A (biochemical pActivity 7.46); ADORA3 (biochemical pActivity 6.59); ADORA1 (biochemical pActivity 5.99)
PD091729: ADORA2A (biochemical pActivity 7.4; cellular pActivity 7.04); ADORA1 (biochemical pActivity 6.53; cellular pActivity 5.74); ADORA2B (cellular pActivity 8.9)
(Z)-8-(3-chlorostyryl)caffeine: ADORA2A (biochemical pActivity 7.52)
PD180438: ADORA2A (biochemical pActivity 7.52); ADORA1 (biochemical pActivity 5.49)
FLUDARABINE: ADORA2A (biochemical pActivity 7.55); ADORA1 (biochemical pActivity 8.23)
Adenosine receptor antagonist 2: ADORA2A (biochemical pActivity 7.62); ADORA2B (biochemical pActivity 7.21)
CP-66713: ADORA2A (biochemical pActivity 7.68); ADORA2B (biochemical pActivity 7.68); ADORA1 (biochemical pActivity 6.57)
PD180395: ADORA2A (biochemical pActivity 7.7); ADORA1 (biochemical pActivity 6.21)
PD183364: ADORA2A (biochemical pActivity 7.7; cellular pActivity 7.14); ADORA2B (biochemical pActivity 7.7; cellular pActivity 7.14); ADORA1 (biochemical pActivity 7.17; cellular pActivity 7.44)
PD181858: ADORA2A (biochemical pActivity 7.85); ADORA1 (biochemical pActivity 6.32)
CGS 21577: ADORA2A (biochemical pActivity 7.89)
PD089151: ADORA2A (biochemical pActivity 7.92; cellular pActivity 7.92)
PBF-509: ADORA2A (biochemical pActivity 7.96; cellular pActivity 7.96)
HENECA: ADORA2A (biochemical pActivity 8.19); ADORA3 (biochemical pActivity 6.13); ADORA1 (biochemical pActivity 6.89)
PD181856: ADORA2A (biochemical pActivity 8.3); ADORA1 (biochemical pActivity 7.17)
CETYLPYRIDINIUM CHLORIDE: ADORA2A (biochemical pActivity 8.46; cellular pActivity 8.46)
Sch412348: ADORA2A (biochemical pActivity 9.22)
PD091671: ADORA2A (cellular pActivity 4.09); ADORA3 (cellular pActivity 4.36)
